Gene set: PC(14:0/16:1(9Z))
Species: Homo sapiens
Database: Harmonizome dataset HMDB Metabolites of Enzymes
Link: http://www.hmdb.ca/metabolites/HMDB07870
Set type: metabolite
Association: protein-metabolite associations by manual literature curation
Measurement: association by literature curation

Genes (77):
ABCB4, APOA5, ARFGAP1, ATP10A, ATP10B, ATP10D, ATP11A, ATP11B, ATP11C, ATP8A1, ATP8A2, ATP8B1, ATP8B2, ATP8B3, ATP8B4, ATP9A, BDH1, CEPT1, CHKA, CHPT1, CLC, LCAT, LPCAT1, LPCAT2, LPCAT3,
LRAT, LYPLA1, LYPLA2, MOGAT2, PCTP, PCYT1A, PCYT1B, PEBP1, PEBP4, PEMT, PITPNA, PITPNB, PITPNM1, PITPNM2, PITPNM3, PLA2G10, PLA2G12A, PLA2G12B, PLA2G15, PLA2G1B, PLA2G2A, PLA2G2C, PLA2G2D, PLA2G2E, PLA2G2F,
PLA2G3, PLA2G4A, PLA2G4B, PLA2G4C, PLA2G4D, PLA2G4E, PLA2G4F, PLA2G5, PLA2G6, PLB1, PLCD3, PLD1, PLD2, PLD3, PLD4, PLD6, PLSCR1, PLSCR2, PLSCR3, PLSCR4, PLSCR5, PLTP, PNPLA6, PTDSS1, SCGB1A1,
SGMS1, SGMS2
